# PMC4831676 F7

Organism: Homo sapiens
Source: Enrichr library PFOCR Pathways 2023
Set type: genes read from a pathway figure of a published paper
Resource: https://pfocr.wikipathways.org/

Genes (11):
- ATF4 (activating transcription factor 4)
- BNIP3 (BCL2 interacting protein 3)
- BNIP3L (BCL2 interacting protein 3 like)
- EIF2AK3 (eukaryotic translation initiation factor 2 alpha kinase 3)
- EIF4E (eukaryotic translation initiation factor 4E)
- EIF4EBP3 (eukaryotic translation initiation factor 4E binding protein 3)
- MTOR (mechanistic target of rapamycin kinase)
- RPS6 (ribosomal protein S6)
- RPS6KA4 (ribosomal protein S6 kinase A4)
- RPS6KC1 (ribosomal protein S6 kinase C1)
- ULK1 (unc-51 like autophagy activating kinase 1)

Study: PMC4831676
